# muc6

Organism: Homo sapiens
Source: Harmonizome dataset GeneRIF Biological Term Annotations
Set type: biological term
Association: gene-biological term associations from literature-supported statements describing functions of genes
Measurement: association by literature curation

mucin 6, oligomeric mucus/gel-forming. The MUC6 gene encodes gastric mucin, a secreted glycoprotein that plays an essential role in epithelial cytoprotection from acid, proteases, pathogenic microorganisms, and mechanical trauma in the gastrointestinal tract (summary by Toribara et al., 1993 [PubMed 7680650]).[supplied by OMIM, Dec 2010] (NCBI Entrez Gene Database, 4588)

Genes (13):
SP1, MUC5B, ATOH1, MUC6, MUC1, SP3, MUC4, MUC5AC, MUC2, MME, NFKB1, EZH2, CDX2
